Organism: Xenopus tropicalis
Source: Alliance of Genome Resources disease annotations
Evidence codes: IEA electronic annotation

Associated genes (1):
- slc35b2 (solute carrier family 35 member B2): implicated via orthology, IEA based on SLC35B2 (Hsa)

Disease: hypomyelinating leukodystrophy 26
A hypomyelinating leukodystrophy characterized by severe psychomotor delay, predominantly involving motor and expressive language development, cerebral and cerebellar atrophy, and corpus callosum hypoplasia that has material basis in homozygous mutation in the SLC35B2 gene on chromosome 6p21.
Identifier: DOID:0070403
Synonyms: Chondrodysplasia with hypomyelinating leukodystrophy; HLD26; Hypomyelinating leukodystrophy 26 with chondrodysplasia
Parent terms: is a autosomal recessive disease; is a hypomyelinating leukodystrophy; is a osteochondrodysplasia
